GO term: regulation of DNA-templated transcription initiation
Species: Arabidopsis thaliana
Database: Gene Ontology annotations
Description: Any process that modulates the frequency, rate or extent of DNA-templated transcription initiation.
Identifier: GO:2000142
Synonyms: regulation of DNA-dependent transcription, initiation; regulation of DNA-templated transcription, initiation; regulation of initiation of DNA-dependent transcription; regulation of transcription initiation, DNA-dependent
Parent terms: is a regulation of DNA-templated transcription
Regulates: regulates DNA-templated transcription initiation
Child terms with annotated genes: regulation of transcription initiation by RNA polymerase II (10); negative regulation of DNA-templated transcription initiation (5); positive regulation of DNA-templated transcription initiation (11)
Aspect: biological process
Evidence codes: IDA direct assay; IEA electronic annotation

Genes annotated directly (1):
- AT2G22370 (mediator of RNA polymerase II transcription subunit): involved in, IDA PMID:24451981

Genes annotated directly: involved in, IEA (7):
SIGF, SIGA, AT3G02420, SIG4, SIGC, SIG2, SIGE

Further genes annotated to more specific terms (15):
HDG2 AT3G27250 AT1G45000 AT5G09240 AT5G40800 AT3G48510 RPT4A AT5G42060 AT1G64490 AT5G03220 AT5G50360 AT5G40790 KIWI AT5G03500 KELP
